# isomerase activity

Organism: Xenopus laevis
Source: Gene Ontology annotations
Aspect: molecular function
Further genes annotated only to more specific terms: 330
Evidence codes: IEA electronic annotation

Catalysis of the geometric or structural changes within one molecule. Isomerase is the systematic name for any enzyme of EC class 5.

Genes annotated directly: enables, IEA (28):
- ech1.L (enoyl-CoA hydratase 1, peroxisomal L homeolog)
- fkbp10.L (FKBP prolyl isomerase 10 L homeolog)
- fkbp10.S (FKBP prolyl isomerase 10 S homeolog)
- fkbp11.L (FKBP prolyl isomerase 11 L homeolog)
- fkbp11.S (FKBP prolyl isomerase 11 S homeolog)
- fkbp14.L (FKBP prolyl isomerase 14 L homeolog)
- fkbp15.L (FKBP prolyl isomerase family member 15 L homeolog)
- fkbp1a.S (FKBP prolyl isomerase 1A S homeolog)
- fkbp1b.L (FKBP prolyl isomerase 1B L homeolog)
- fkbp1b.S (FKBP prolyl isomerase 1B S homeolog)
- fkbp2.L (FKBP prolyl isomerase 2 L homeolog)
- fkbp2.S (FKBP prolyl isomerase 2 S homeolog)
- fkbp3.L (FKBP prolyl isomerase 3 L homeolog)
- fkbp4.L (FKBP prolyl isomerase 4 L homeolog)
- fkbp4.S (FKBP prolyl isomerase 4 S homeolog)
- fkbp6.L (FKBP prolyl isomerase family member 6 L homeolog)
- fkbp7.L (FKBP prolyl isomerase 7 L homeolog)
- fkbp8.L (FKBP prolyl isomerase 8 L homeolog)
- fkbp9.L (FKBP prolyl isomerase 9 L homeolog)
- fkbp9.S (FKBP prolyl isomerase 9 S homeolog)
- galm.L (galactose mutarotase (aldose 1-epimerase) L homeolog)
- gpi.L (glucose-6-phosphate isomerase L homeolog)
- gpi.S (glucose-6-phosphate isomerase S homeolog)
- mmut.S (methylmalonyl-CoA mutase S homeolog)
- pin1.L (peptidylprolyl cis/trans isomerase, NIMA-interacting 1 L homeolog)
- pin1.S (peptidylprolyl cis/trans isomerase, NIMA-interacting 1 S homeolog)
- pin4.L (peptidylprolyl cis/trans isomerase, NIMA-interacting 4 L homeolog)
- renbp.L (renin binding protein L homeolog)

Identifier: GO:0016853
Parent terms: is a catalytic activity
Child terms with annotated genes: racemase and epimerase activity (13); cis-trans isomerase activity (49); intramolecular oxidoreductase activity (45); intramolecular transferase activity (28); intramolecular lyase activity (2); macromolecular conformation isomerase activity (220)
